# glycerolipid catabolic process

Organism: Homo sapiens
Source: Harmonizome dataset GO Biological Process Annotations 2015
Set type: biological process

The chemical reactions and pathways resulting in the breakdown of glycerolipids, any lipid with a glycerol backbone. (Gene Ontology, GO_0046503)

Genes (29):
ABHD12 ABHD5 ABHD6 APOA2 APOA5 APOB APOC3 APOE CPS1 DAGLA ENPP2 FABP4 INPP5F LIPC LIPE LPL MGLL PLA2G4C PLIN1 PNPLA2 PNPLA3 PNPLA8 PPP1CA PPP1CB PPP1CC
PRKACA PRKACB PRKACG SMPD4

Link: http://amigo.geneontology.org/amigo/term/GO:0046503
